# US10035778, Example 12

Organism: Homo sapiens
Source: Probes & Drugs

Targets (8):
- ITGA5 (integrin subunit alpha 5): biochemical pActivity 8.7
- ITGA8 (integrin subunit alpha 8): biochemical pActivity 9.1
- ITGAV (integrin subunit alpha V): biochemical pActivity 8.4
- ITGB1 (integrin subunit beta 1): biochemical pActivity 8.7
- ITGB3 (integrin subunit beta 3): biochemical pActivity 8.4
- ITGB5 (integrin subunit beta 5): biochemical pActivity 9.4
- ITGB6 (integrin subunit beta 6): biochemical pActivity 9.22
- ITGB8 (integrin subunit beta 8): biochemical pActivity 9.15
